blood coagulation
Canis lupus familiaris, Gene Ontology annotations

The sequential process in which the multiple coagulation factors of the blood interact, ultimately resulting in the formation of an insoluble fibrin clot; it may be divided into three stages: stage 1, the formation of intrinsic and extrinsic prothrombin converting principle; stage 2, the formation of thrombin; stage 3, the formation of stable fibrin polymers.

Identifier: GO:0007596
Synonyms: blood clotting
Parent terms: is a hemostasis; is a coagulation; part of wound healing
Child terms with annotated genes: platelet activation (34); blood coagulation, fibrin clot formation (14)
Aspect: biological process
Evidence codes: IBA biological aspect of ancestor; IEA electronic annotation; ISS sequence or structural similarity

Genes annotated directly (3):
- F5 (coagulation factor V): involved in, IBA
- F9 (coagulation factor IX): involved in, IEA; IBA; ISS
- VWF (von Willebrand factor): involved in, IBA; IEA; ISS

Genes annotated directly: involved in, IBA; IEA (4):
F13B, HGFAC, MPIG6B, VKORC1

Genes annotated directly: involved in, IEA (31):
F2R SERPIND1 ANGPTL2 F3 FGA F12 P2RY12 FGL2 F10 F7 PROC F2RL3 ANGPTL4 FGB TFPI2 ANGPTL1 P2RY8 F2 IL10RB ANGPT2 FGG ANGPTL6 ANGPTL3 ANGPT4 F2RL2
ANGPT1 FGL1 F2RL1 ANGPTL7 THBD GP9

Further genes annotated to more specific terms (29):
- CTSG (cathepsin G)
- TUBB1 (tubulin beta 1 class VI)
- P2RY1 (purinergic receptor P2Y1)
- F8 (coagulation factor VIII)
- BLOC1S3 (biogenesis of lysosomal organelles complex 1 subunit 3)
- ADRA2B (adrenoceptor alpha 2B)
- STXBP3 (syntaxin binding protein 3)
- CD40LG (CD40 ligand)
- PDGFRA (platelet derived growth factor receptor alpha)
- ITGB3 (integrin subunit beta 3)
- FN1 (fibronectin 1)
- TYRO3 (TYRO3 protein tyrosine kinase)
- BLOC1S4 (biogenesis of lysosomal organelles complex 1 subunit 4)
- F13A1 (coagulation factor XIII A chain)
- PEAR1 (platelet endothelial aggregation receptor 1)
- AXL (AXL receptor tyrosine kinase)
- FBLN1 (fibulin 1)
- FIBP (FGF1 intracellular binding protein)
- FERMT3 (FERM domain containing kindlin 3)
- APOH (apolipoprotein H)
- ADRA2A (adrenoceptor alpha 2A)
- GATA1 (GATA binding protein 1)
- THBS1 (thrombospondin 1)
- RAP2B (RAP2B, member of RAS oncogene family)
- SLC6A4 (solute carrier family 6 member 4)
- UBASH3B (ubiquitin associated and SH3 domain containing B)
- RASA3 (RAS p21 protein activator 3)
- ADRA2C (adrenoceptor alpha 2C)
- ENTPD1 (ectonucleoside triphosphate diphosphohydrolase 1)
